abdominal 2 ventral denticle belt
Drosophila melanogaster, FlyBase phenotype annotations (phenotypic class, or the anatomical structure affected)

Any ventral denticle belt (FBbt:00005201) that is part of some abdominal segment 2 (FBbt:00000023).

Identifier: FBbt:00002922
Parent terms: is a abdominal ventral denticle belt; part of larval abdominal segment 2

Genes whose perturbation gives this phenotype (37):
- abd-A (abdominal A): abd-A<S1> PMID:3929021; abd-A<HC7JA1-GAL4> PMID:21276241; abd-A<S2> PMID:3929021; 1 more
- Abd-B (Abdominal B): Abd-B<r.hs> PMID:8105875
- arm (armadillo): arm<25B> PMID:7906389
- bcd (bicoid): bcd<+t8> PMID:9118810
- cnc (cap-n-collar): cnc<B.hs> (heat sensitive) PMID:9778513
- cype (cyclope): cype<03771> (maternal effect)
- D (Dichaete): D<96> PMID:8951062; D<87> PMID:8951062
- dsh (dishevelled): dsh<477> PMID:7906389; dsh<477> (germline clone) PMID:7906389; dsh<3> PMID:8288125
- Egfr (Epidermal growth factor receptor): Egfr<f1> PMID:8406000
- en (engrailed): en<6> PMID:3151689; en<57> PMID:8287799; en<58> PMID:8287799; 1 more
- fs(2)mel2 (female sterile (2) maternal effect lethal 2): fs(2)mel2<1>
- fs(2)mel4 (female sterile (2) maternal effect lethal 4): fs(2)mel4<2> (maternal effect); fs(2)mel4<1> (maternal effect)
- ftz (fushi tarazu): ftz<hs.PS> PMID:4079981; ftz<Δ151-209.αTub84B> PMID:14654217
- gsb (gooseberry): gsb<hs.PBH> (heat sensitive) PMID:8223460; gsb<hs.PBH> (embryonic stage) PMID:7906390
- gsb-n (gooseberry-neuro): gsb-n<hs.P> (embryonic stage) PMID:7906390
- Gug (Grunge): Gug<3L-22-3> (germline clone, maternal effect)
- hh (hedgehog): hh<11> PMID:7906389; hh<11> PMID:8287799; hh<8> PMID:8287799; 1 more
- hry (hairy): hry<unspecified>; hry<VP16.1-268.hs> PMID:9003784
- Ino80 (INO80 complex subunit): Ino80<Δ4> (ectopic) PMID:20545766
- Kr (Kruppel): Kr<00895> PMID:8174769
- nanos (nanos): nanos<bcd.3UTR> (maternal effect) PMID:1423595
- nkd (naked cuticle): nkd<2> PMID:8287799
- oc (ocelliless): oc<otd-YH13>
- pck (pickel): pck<EA97> PMID:8510653
- por (porcupine): por<PB16> PMID:7906389
- prd (paired): prd<hs.PL> (embryonic stage) PMID:7906390; prd<unspecified>
- ptc (patched): ptc<8> PMID:1653907; ptc<8> PMID:8287799; ptc<4> PMID:8287799; 2 more
- run (runt): run<29> PMID:11526071
- scw (screw): scw<5> PMID:7958918
- sgg (shaggy): sgg<M11> PMID:8107779
- slp1 (sloppy paired 1): slp1<hs.PC> (embryonic stage) PMID:8022780
- slp2 (sloppy paired 2): slp2<hs.PC> (embryonic stage) PMID:8022780
- smo (smoothened): smo<unspecified>
- tkv (thickveins): tkv<4> (maternal effect) PMID:8044837
- Ubx (Ultrabithorax): Ubx<195> (ectopic) PMID:12853602
- vah: vah<1>
- wg (wingless): wg<l-17> PMID:8287799; wg<hs.PN> PMID:7906389; wg<l-8> PMID:8287799; 1 more
